Organism: Aspergillus nidulans FGSC A4
Source: Gene Ontology annotations
Aspect: biological process
Evidence codes: IBA biological aspect of ancestor; IEA electronic annotation

Genes annotated directly (2):
- ANIA_08724 (WW domain binding protein 11): involved in, IBA
- ANIA_10712 (H/ACA ribonucleoprotein complex subunit GAR1/NAF1): involved in, IBA; IEA

GO term: snoRNA guided rRNA pseudouridine synthesis
The intramolecular conversion of uridine to pseudouridine in an rRNA molecule during ribosome biogenesis using a snoRNA guide that targets the position of pseudouridylation.
Identifier: GO:0000454
Parent terms: is a rRNA pseudouridine synthesis
